# LY83583 negatively correlated genes

Organism: Homo sapiens
Source: Enrichr library Enrichr Users Contributed Lists 2020
Set type: gene lists contributed by users
Resource: https://maayanlab.cloud/Enrichr

Genes (36):
TESK2, SMARCC2, KCNAB1, FZD6, PEBP1, ZBTB39, ATP8B4, ATP2A2, EAF1, CD5L, MYRIP, UBE4A, ZBTB44, VPS13A, DOLPP1, HLX, HYOU1, MYH7, NOXRED1, ACSBG1, KRT33A, MOB3B, APOF, OS9, ATP2B1,
LEMD3, IK, DHCR24, MAPK8IP1, RUNX2, HERC2, GOLPH3, ZFAND5, MBD6, SERPINA6, LRRC19
